# histone H3K36 methyltransferase activity

Organism: Arabidopsis thaliana
Source: Gene Ontology annotations
Aspect: molecular function
Evidence codes: IBA biological aspect of ancestor; IDA direct assay; IMP mutant phenotype

Catalysis of the reaction: S-adenosyl-L-methionine + histone H3 L-lysine (position 36) = S-adenosyl-L-homocysteine + histone H3 N6-methyl-L-lysine (position 36). This reaction is the addition of a methyl group to the lysine residue at position 36 of the histone H3 protein.

Genes annotated directly (3):
- ATXR2 (histone-lysine N-methyltransferase ATXR2): enables, IMP PMID:29184030; IBA
- JMJD5 (2-oxoglutarate (2OG) and Fe(II)-dependent oxygenase superfamily protein): enables, IDA PMID:25132385
- SDG25 (SET domain protein 25): enables, IDA PMID:19726574

Genes annotated directly: enables, IBA (4):
- ASHH1 (SET domain group 26)
- ASHH3 (histone-lysine N-methyltransferase ASHH3)
- SDG4 (SET domain group 4)
- ASHH4 (histone-lysine N-methyltransferase ASHH4)

Shown not to apply (1):
- EFS (histone-lysine N-methyltransferase): enables, IDA PMID:16258034

Identifier: GO:0046975
Synonyms: histone H3K36 methylase activity; histone lysine N-methyltransferase activity (H3-K36 specific); histone methylase activity (H3-K36 specific); histone methyltransferase activity (H3-K36 specific); histone-H3K36 methyltransferase activity
Parent terms: is a protein-lysine N-methyltransferase activity; is a histone H3 methyltransferase activity
Child terms with annotated genes: histone H3K36 dimethyltransferase activity (1)
